receptor signaling protein tyrosine kinase activator activity (GO:0030298)
Homo sapiens, miEAA, GO Annotations indirect mature

microRNAs (52):
- hsa-let-7g-3p
- hsa-miR-106a-5p
- hsa-miR-106b-5p
- hsa-miR-125a-5p
- hsa-miR-132-3p
- hsa-miR-146a-5p
- hsa-miR-16-5p
- hsa-miR-17-5p
- hsa-miR-186-3p
- hsa-miR-20a-5p
- hsa-miR-20b-5p
- hsa-miR-214-3p
- hsa-miR-302a-3p
- hsa-miR-302b-3p
- hsa-miR-302c-3p
- hsa-miR-302d-3p
- hsa-miR-302e
- hsa-miR-335-5p
- hsa-miR-372-3p
- hsa-miR-373-3p
- hsa-miR-4438
- hsa-miR-4640-5p
- hsa-miR-4726-5p
- hsa-miR-4731-5p
- hsa-miR-4735-5p
- hsa-miR-4775
- hsa-miR-5089-5p
- hsa-miR-512-3p
- hsa-miR-519d-3p
- hsa-miR-520a-3p
- hsa-miR-520b-3p
- hsa-miR-520c-3p
- hsa-miR-520d-3p
- hsa-miR-520e-3p
- hsa-miR-520g-3p
- hsa-miR-520h
- hsa-miR-526b-3p
- hsa-miR-5589-5p
- hsa-miR-590-3p
- hsa-miR-619-5p
- hsa-miR-6504-3p
- hsa-miR-6506-5p
- hsa-miR-6508-3p
- hsa-miR-6512-3p
- hsa-miR-6720-5p
- hsa-miR-6807-5p
- hsa-miR-6849-3p
- hsa-miR-6853-5p
- hsa-miR-7151-3p
- hsa-miR-93-5p
- hsa-miR-96-5p
- hsa-miR-98-5p
